Disease: Experimental Autoimmune Uveoretinitis
Species: Mus musculus
Database: Rat Genome Database disease ontology annotations
Description: An experimental animal model use for the study of retinitis combined with uveitis.  It is commonly induced with interphotoreceptor retinoid-binding protein (IRBP) (relapsing EAU) or retinal S-Antigen (monophasic EAU).
Identifier: DOID:9006642
Synonyms: EAU
Parent terms: is a retinitis; is a Experimental Autoimmune Uveitis
Evidence codes: IDA direct assay; IEP expression pattern; IMP mutant phenotype; ISO sequence orthology

Genes annotated directly (13):
- Ace2 (angiotensin converting enzyme 2): treatment, ISO PMID:25228068
- C3 (complement component 3): IMP PMID:16143328
- Ccl2 (C-C motif chemokine ligand 2): IEP PMID:12605265
- Ccr2 (C-C motif chemokine receptor 2): IEP PMID:12605265
- Cd40lg (CD40 ligand): treatment, IMP PMID:15972638
- Cfb (complement factor B): ISO PMID:21216963 | treatment, IEP PMID:20806290
- Icam1 (intercellular adhesion molecule 1): treatment, ISO PMID:7909311
- Ifng (interferon gamma): ISO PMID:1572694
- Il10 (interleukin 10): IEP PMID:11359436; IMP PMID:15240742 | treatment, IDA PMID:22629453; ISO PMID:21296818
- Il2 (interleukin 2): ISO PMID:7929845 | disease progression, ISO PMID:7803357
- Il4 (interleukin 4): disease progression, ISO PMID:7803357
- Stat3 (signal transducer and activator of transcription 3): IMP PMID:18424728
- Tnfrsf1a (tumor necrosis factor receptor superfamily, member 1a): IMP PMID:19635911
